neurodevelopmental disorder with language delay and seizures
Danio rerio, Alliance of Genome Resources disease annotations

An autosomal recessive intellectual developmental disorder characterized by early-onset seizures and global developmental delay with intellectual disability and speech delay that has material basis in homozygous or compound heterozygous mutation in the TIAM1 gene on chromosome 21q22.

Identifier: DOID:0070444
Synonyms: NEDLDS; TIAM1-RELATED CONDITION
Parent terms: is a autosomal recessive intellectual developmental disorder; is a epilepsy; is a Language Development Disorders
Evidence codes: IEA electronic annotation

Associated genes (3):
- tiam1b (TIAM Rac1 associated GEF 1b): implicated via orthology, IEA based on TIAM1 (Hsa), sif (Dme)
- tiam1a (TIAM Rac1 associated GEF 1a): implicated via orthology, IEA based on TIAM1 (Hsa)
- tiam2a (TIAM Rac1 associated GEF 2a): implicated via orthology, IEA based on sif (Dme)
